Organism: Xenopus laevis
Source: Alliance of Genome Resources disease annotations
Evidence codes: IEA electronic annotation

Associated genes (22):
- apoe.L (apolipoprotein E L homeolog): implicated via orthology, IEA based on APOE (Hsa)
- apoe.S (apolipoprotein E S homeolog): implicated via orthology, IEA based on APOE (Hsa)
- cat.2.L (catalase, gene 2 L homeolog): implicated via orthology, IEA based on CAT (Hsa)
- cat.2.S (catalase, gene 2 S homeolog): implicated via orthology, IEA based on CAT (Hsa)
- cat.3.L (catalase, gene 3 L homeolog): implicated via orthology, IEA based on CAT (Hsa)
- cat.3.S (catalase, gene 3 S homeolog): implicated via orthology, IEA based on CAT (Hsa)
- cat.L (catalase, gene 1 L homeolog): implicated via orthology, IEA based on CAT (Hsa)
- edn1.L (endothelin 1 L homeolog): marker via orthology, IEA based on EDN1 (Hsa)
- edn1.S (endothelin 1 S homeolog): marker via orthology, IEA based on EDN1 (Hsa)
- gstm1.S (glutathione S-transferase mu 1 S homeolog): implicated via orthology, IEA based on GSTM1 (Hsa)
- hgf.L (hepatocyte growth factor L homeolog): implicated via orthology, IEA based on HGF (Hsa)
- hgf.S (hepatocyte growth factor S homeolog): implicated via orthology, IEA based on HGF (Hsa)
- loxl1.L (lysyl oxidase like 1 L homeolog): implicated via orthology, IEA based on LOXL1 (Hsa)
- loxl1.S (lysyl oxidase like 1 S homeolog): implicated via orthology, IEA based on LOXL1 (Hsa)
- mmp9.2.L (matrix metallopeptidase 9 gene 2 L homeolog): implicated via orthology, IEA based on MMP9 (Hsa)
- mmp9.2.S (matrix metallopeptidase 9 gene 2 S homeolog): implicated via orthology, IEA based on MMP9 (Hsa)
- mmp9.S (matrix metallopeptidase 9 gene 1 S homeolog): implicated via orthology, IEA based on MMP9 (Hsa)
- mthfr.L (methylenetetrahydrofolate reductase (NAD(P)H) L homeolog): implicated via orthology, IEA based on MTHFR (Hsa)
- mthfr.S (methylenetetrahydrofolate reductase (NAD(P)H) S homeolog): implicated via orthology, IEA based on MTHFR (Hsa)
- muc5ac.L (mucin 5AC, oligomeric mucus/gel-forming L homeolog): marker via orthology, IEA based on MUC5AC (Hsa)
- muc5ac.S (mucin 5AC, oligomeric mucus/gel-forming S homeolog): marker via orthology, IEA based on MUC5AC (Hsa)
- nos3.L (nitric oxide synthase 3 L homeolog): implicated via orthology, IEA based on NOS3 (Hsa)

Further genes annotated to more specific terms (7):
col18a1.S, col18a1.L, anapc2.L, myrf.L, acvr1.S, myrf.S, acvr1.L

Disease: angle-closure glaucoma
A glaucoma characterized by closure of the anterior chamber angle such that aqueous outflow is blocked and the intraocular pressure becomes inappropriately elevated leading to optic nerve damage and visual field loss. Angle-closure glaucoma has symptom progressive peripheral vision loss, decreased vision, and pain, redness, and headache in acute cases. Angle closure glaucoma can be caused by anatomically narrow angle, injury to the trabecular meshwork, and injuries to the anterior chamber, such as neovascularization and uveitis.
Identifier: DOID:13550
Synonyms: ACG - angle-closure glaucoma; angle closure glaucomas; closed-angle glaucoma; Narrow-Angle Glaucoma; Narrow-Angle Glaucomas; narrow cleft glaucoma
Parent terms: is a glaucoma
Child terms with annotated genes: primary angle-closure glaucoma (7)
